Organism: Homo sapiens
Source: ScType database
Tissue: Muscle

Expressed markers (15):
- AC131025.8
- ADORA2B (adenosine A2b receptor)
- ANO1 (anoctamin 1)
- CACNA1C-IT3 (CACNA1C intronic transcript 3)
- CARMN (cardiac mesoderm enhancer-associated non-coding RNA)
- CORIN (corin, serine peptidase)
- GPR176 (G protein-coupled receptor 176)
- LINC02237 (long independently transcribed non-coding RNA 2237)
- MIR145 (microRNA 145)
- MYH11 (myosin heavy chain 11)
- OR51E1 (olfactory receptor family 51 subfamily E member 1)
- OR51E2 (olfactory receptor family 51 subfamily E member 2)
- P2RX3 (purinergic receptor P2X 3)
- SLC38A11 (solute carrier family 38 member 11)
- TMC4 (transmembrane channel like 4)

Cell type: Smooth muscle cells, Muscle
